# Beemer-Langer syndrome

Organism: Rattus norvegicus
Source: Rat Genome Database disease ontology annotations
Evidence codes: ISO sequence orthology

A syndrome that results in multiple congenital anomalies, including hydrops fetalis, facial and visceral abnormalities, short ribs, and short limbs without polydactyly.

Genes annotated directly (5):
- Dync2h1 (dynein cytoplasmic 2 heavy chain 1): ISO from ClinVar PMID:25741868
- Ttc21b (tetratricopeptide repeat domain 21B): ISO from ClinVar PMID:18327258
- Nek1 (NIMA-related kinase 1): ISO from ClinVar PMID:25741868
- Evc2 (EvC ciliary complex subunit 2): ISO from ClinVar PMID:17024374
- Wdr19 (WD repeat domain 19): ISO from ClinVar PMID:16199547

Identifier: DOID:9249
Synonyms: short rib-polydactyly syndrome, Beemer type; short rib-polydactyly syndrome, type 4; short rib-polydactyly syndrome, type IV; short rib syndrome, Beemer type; short-rib thoracic dysplasia 12; SRPS IV
Parent terms: is a asphyxiating thoracic dystrophy; is a syndrome
